positive regulation of actin filament polymerization
Bos taurus, Gene Ontology annotations

Any process that activates or increases the frequency, rate or extent of actin polymerization.

Identifier: GO:0030838
Synonyms: positive regulation of actin polymerization; up regulation of actin filament polymerization; up-regulation of actin filament polymerization; upregulation of actin filament polymerization
Parent terms: is a regulation of actin filament polymerization; is a positive regulation of protein polymerization; is a positive regulation of cytoskeleton organization; is a positive regulation of supramolecular fiber organization
Regulates: positively regulates actin filament polymerization
Child terms with annotated genes: negative regulation of barbed-end actin filament capping (1)
Aspect: biological process
Evidence codes: IBA biological aspect of ancestor; IEA electronic annotation; ISS sequence or structural similarity

Genes annotated directly (4):
- ALOX15 (arachidonate 15-lipoxygenase): involved in, ISS; IEA
- BAIAP2L1 (BAR/IMD domain containing adaptor protein 2 like 1): involved in, IBA; IEA
- CDC42EP2 (CDC42 effector protein 2): involved in, IBA; IEA
- PYCARD (PYD and CARD domain containing): involved in, IEA; ISS

Genes annotated directly: involved in, IEA (13):
- CSF3 (colony stimulating factor 3)
- VASP (vasodilator stimulated phosphoprotein)
- PRKCE (protein kinase C epsilon)
- NCKAP1 (NCK associated protein 1)
- FER (FER tyrosine kinase)
- CRACD (capping protein inhibiting regulator of actin dynamics)
- CCL26 (C-C motif chemokine ligand 26)
- NCK1 (NCK adaptor protein 1)
- ARF6 (ADP ribosylation factor 6)
- PTK2B (protein tyrosine kinase 2 beta)
- CCL11 (chemokine (C-C motif) ligand 11)
- PFN2 (profilin 2)
- NCKAP1L (NCK associated protein 1 like)

Genes annotated directly: involved in, IBA (5):
BAIAP2, BAIAP2L2, CDC42EP1, CDC42EP4, CDC42EP5
